Organism: Xenopus tropicalis
Source: Alliance of Genome Resources disease annotations
Evidence codes: IEA electronic annotation

Associated genes (1):
- cep83 (centrosomal protein 83kDa): implicated via orthology, IEA based on CEP83 (Hsa)

Disease: nephronophthisis 18
A nephronophthisis that has material basis in homozygous or compound heterozygous mutation in the CEP83 gene on chromosome 12q22.
Identifier: DOID:0111125
Synonyms: CEP83-RELATED CONDITION; NPHP18
Parent terms: is a nephronophthisis
